FOSPHENYTOIN SODIUM
Homo sapiens, Harmonizome dataset DGIdb Drug Targets 2026

Link: https://dgidb.org/results?searchType=drug&searchTerms=FOSPHENYTOIN SODIUM
Set type: drug
Association: protein-drug associations by data aggregation and curation
Measurement: association by data aggregation

Genes (10):
SCN7A SCN11A SCN3A SCN4A SCN2A SCN8A SCN1A SCN10A SCN9A SCN5A
